Phenotype: inviable after spore germination, single or double cell division, elongated multiseptate cell with fragmented nucleus
Species: Schizosaccharomyces pombe
Database: PomBase single-locus phenotype annotations
Description: A phenotype in which a spore germinates to produce a cell that is elongated, has more than one septum and a nucleus that is broken into multiple small fragments, and undergoes one or two rounds of cell division.
Identifier: FYPO:0004196
Synonyms: inviable following spore germination, single or double cell division, elongated multiseptate cell with fragmented nucleus; inviable germinated spore, single or double cell division, elongated multiseptate cell with fragmented nucleus; lethal after spore germination, single or double cell division, elongated multiseptate cell with fragmented nucleus
Parent terms: is a fragmented nucleus during vegetative growth; is a inviable after spore germination, single or double cell division, elongated multiseptate cell

Genes whose perturbation gives this phenotype (1):
- smc5 (Smc5-6 complex SMC P-loop ATPase subunit Smc5): smc5delta (deletion, microscopy) PMID:10747036
